GO term: glycosylphosphatidylinositol-N-acetylglucosaminyltransferase (GPI-GnT) complex
Species: Rattus norvegicus
Database: Gene Ontology annotations
Description: An enzyme complex that catalyzes the transfer of GlcNAc from UDP-GlcNAc to an acceptor phosphatidylinositol, the first step in the production of GPI anchors for cell surface proteins. The complex contains PIG-A, PIG-C, PIG-H, PIG-Q, PIG-P, and DPM2 in human, and Eri1p, Gpi1p, Gpi2p, Gpi15p, Gpi19p, and Spt14p in budding yeast.
Identifier: GO:0000506
Synonyms: GPI-GlcNAc transferase complex; GPI-GnT complex; GPI-N-acetylglucosaminyltransferase complex
Parent terms: is a membrane protein complex; is a endoplasmic reticulum protein-containing complex; is a transferase complex; part of endoplasmic reticulum membrane
Aspect: cellular component
Evidence codes: IBA biological aspect of ancestor; IEA electronic annotation; ISO sequence orthology; ISS sequence or structural similarity

Genes annotated directly (6):
- Dpm2 (dolichyl-phosphate mannosyltransferase subunit 2, regulatory): part of, ISS; ISO
- Piga (phosphatidylinositol glycan anchor biosynthesis, class A): part of, IEA; ISO
- Pigc (phosphatidylinositol glycan anchor biosynthesis, class C): part of, ISS; IBA; IEA; ISO
- Pigh (phosphatidylinositol glycan anchor biosynthesis, class H): part of, IEA; IBA; ISO
- Pigp (phosphatidylinositol glycan anchor biosynthesis, class P): part of, ISO
- Pigq (phosphatidylinositol glycan anchor biosynthesis, class Q): part of, IEA; ISO
